Transcription factor: TCF4 (transcription factor 4)
Species: Homo sapiens
Database: ChEA3 tissue library, hematopoietic
Content: genes co-expressed with the factor in samples of this tissue

Co-expressed genes (300):
MLECP1, RP11-151H2.1, AMBN, SCARA5, TAS2R64P, MYBPC2, RP11-348H3.2, CUX2, ARL2BPP4, KATNBL1P1, MRGPRX1, ETF1P3, CTSO, IRF8, HYLS1, ATP5PBP4, BNIP3P41, PFKFB2, TCF12, RP5-1142J19.2, DAB2, FHIP2A, DYNLT3P2, RPL35AP32, NBPF6,
TPM3P9, ENAM, UGCG, PLXNA4, ACTG1P17, LIN52, MTERF3, RP11-203M5.6, ELOCP21, CHODL, GPR180, FCRLA, SEL1L3, TLR9, UPF3A, ZEB2, AK9, JCHAIN, RUBCNL, RPS20P5, CLNK, SLC28A2, CDC40, AC016716.1, C1GALT1,
PCDHGA8, BLNK, PAX4, RCL1, CEP120, SNRPD2P1, IL3RA, SMYD4, IGKJ1, RP11-330H6.5, MCOLN2, HIP1, ERMARD, HDAC9, RP11-1017G21.3, CASTOR3P, EIF2B1, RP11-927P21.5, SPIB, CD2AP, AP4B1, RP13-104F24.1, RGS1, PAFAH2, CCDC88A,
GPR132, ADAM19, RP4-576H24.4, IGKJ5, OFD1, AC008810.1, AL135745.1, NR2E3, SFT2D2, OCLM, AC144530.1, HNRNPA1P65, CTD-2302E22.1, AC068491.3, CTC-543D15.1, SMPD3, TASOR, ZFX, KCNAB1, MON1B, CTB-1144G6.5, FZD10, OR5M1, IQCF2, CCDC50,
CELA3B, CXCR5, AP002381.2, WARS1P1, FMNL3, HNRNPFP1, RPE, S100PBP, CYP4F8, UBE2W, RP11-368J21.4, AP000705.8, CPM, AFF3, POPDC1, CMKLR1, TRAPPC6B, MOSPD2, RAD1P1, RP11-23J18.1, OR6L1P, PCDHB11, RP11-266L9.1, RP11-529G21.3, SLC25A34,
ZNF14, CATSPERB, HLA-DRA, XRCC6P4, HOGA1, RP5-1163L11.2, PCBD2, UFC1, RBM7, EXOC3L4, RP11-745A24.2, SH3BP5, TACC2, CCDC27, RPL21P122, SERPINF1, TRAPPC2, ALDH1L1, RP11-1029M24.1, SLC23A1, FRYL, COLEC11, PDE4C, TSPAN10, GS1-111G14.1,
STX7, MZB1, PSMD10P2, GJA8, CLEC17A, CEP162, SH2D3A, EIF4A1P12, RP13-104F24.3, FLG2, MYH7B, PHC3, AC016712.1, NEK4, LRRC39, IKZF5, RP11-349G13.1, GRAMD2A, IFT46, SOX5, L3MBTL2, ACE, DRAXIN, RDH13, SOX4,
RERG, IGKJ4, ENTPD4, DNAJC5B, HMGB1P8, PTPN2, SNX29P1, RIMS2, RP11-820K3.3, WNK4, KCTD19, TBCCD1, TMEM35A, HS3ST1, P4HA3, DNAL1, SNRPGP10, PAPOLG, TNNT2, ADRB3, POLG, FABP7, CTD-2547E10.3, SMIM14, SMPD4P1,
RPS3AP14, PCDHGA9, AC016142.1, AC104981.1, AL133335.1, LRRC36, LGI1, EDEM1, STKLD1, TP53INP1, CA6, ONECUT3, CBX7, GRK5, RP11-1109M24.14, TTYH1, AC024060.1, MAGEA10, PNOC, G6PC1, SLC30A2, ESYT3, QPCTL, SHE, AC000095.12,
CCDC40, TAPBP, PYGM, IQANK1, CHST6, MOBP, TFAP4, AL137860.1, RP13-198D9.4, RP11-295P9.2, ADAM29, RPL23AP23, XKR4, ZNF813, RAD1, CHD9, CHRD, SEC61A2, TCF23, CCDC81, RP11-339B9.1, SNX30, PDS5B, GGT6, AKR1D1,
PRSS27, PCED1B, AC243734.1, APOC1P1, SLC51A, DDX25, VPREB1, SCRG1, CLMN, AC066615.1, TMEM105, VSNL1, AC109829.2, GLB1L3, SHH, E2F3P2, MOCS3, OR10V3P, LRRC74BNL, HAP1, TINCR, SLC67A2, LRP2BP, BEND3P2, PIGL,
UPK1B, MED18, DACT3, HAMP, A1BG, STRC, ZNF573, RAD52, ZNG1C, ZRSR2, GPLD1, RP1-76C18.1, DPF1, KSR2, CTC-512J14.7, PLXNA3, TLR10, CLN8, AC007163.1, DBR1, DUOX1, SV2C, GRIN2B, NUDT15, CD74
